Structure: lung (part 3 of 12)
Species: Mus musculus
Database: Alliance of Genome Resources curated wild-type expression
Identifier: EMAPA:16728
Parent terms: is a organ; part of respiratory system
Child terms with annotated genes: left lung (367); right lung (359); alveolar system (180); lobar bronchus (171); bronchiole (247); lung epithelium (694); lung mesenchyme (456); lung vascular element (201); lung connective tissue (14); lung parenchyma (38); lung rudiment (32); lung lobe (11)
Aspect: anatomical structure
Further genes annotated only to more specific terms: 311

Genes expressed here, continued:
- Cited4: (TS28, northern) PMID:12504852; (TS28, knock-in reporter) PMID:24194600
- Ciz1: (TS28, RT-PCR) PMID:22366453; (TS27, RT-PCR) PMID:22366453; 2 more
- Ckap5: (TS23, RNA in situ) PMID:21267068
- Ckb: (TS28, knock-in reporter) PMID:24194600; (TS22, RT-PCR) PMID:16894625; 2 more
- Ckmt1: (TS28, RT-PCR) PMID:24587121; (TS28, western) PMID:24587121
- Ckmt2: (TS28, RT-PCR) PMID:24587121; (TS28, western) PMID:24587121
- Clca2: (TS28, RT-PCR)
- Clca3a1: (TS25, RNA in situ) PMID:19210762; (TS28, RT-PCR) PMID:11483609
- Clca3a2: (TS28, RT-PCR) PMID:11483609
- Clcc1: (TS28, knock-in reporter) PMID:24194600
- Clcf1: (TS26, RT-PCR) PMID:15683542; (TS24, RT-PCR) PMID:15683542
- Clcn3: (TS28, knock-in reporter) PMID:24194600; (TS28, northern) PMID:7665160
- Cldn1: (TS20, RT-PCR) PMID:11585919
- Cldn10: (TS20, RT-PCR) PMID:11585919
- Cldn12: (TS20, RT-PCR) PMID:11585919; (TS28, knock-in reporter) PMID:24194600
- Cldn13: (TS27, RT-PCR) PMID:20844758; (TS28, knock-in reporter) PMID:24194600; 1 more
- Cldn14: (TS22, RNA in situ) PMID:12466854
- Cldn15: (TS20, RT-PCR) PMID:11585919
- Cldn18: (TS28, knock-in reporter) PMID:24194600; (TS21, immunohistochemistry) PMID:11585919; 6 more
- Cldn19: (TS28, knock-in reporter) PMID:24194600
- Cldn25: (TS28, RT-PCR) PMID:26729464; (TS26, RT-PCR) PMID:26729464
- Cldn3: (TS27, RT-PCR) PMID:20844758; (TS20, RT-PCR) PMID:11585919; 3 more
- Cldn4: (TS23, RNA in situ) PMID:21267068; (TS28, RT-PCR) PMID:20844758; 3 more
- Cldn5 (claudin 5): (TS26, immunohistochemistry) PMID:32001436; (TS28, northern) PMID:9192844; 2 more
- Cldn6: (TS28, RT-PCR) PMID:18213590; (TS20, RT-PCR) PMID:11585919
- Cldn7: (TS23, RNA in situ) PMID:21267068; (TS20, RT-PCR) PMID:11585919
- Cldn8: (TS20, RT-PCR) PMID:11585919
- Clec10a: (TS28, RT-PCR) PMID:12016228
- Clec1a (C-type lectin domain family 1, member a): (TS23, RNA in situ) PMID:21267068
- Clec1b: (TS23, RNA in situ) PMID:21267068
- Clec2d: (TS23, immunohistochemistry) PMID:11278931; (TS28, RNA in situ) PMID:11278931; 4 more
- Clec3b: (TS28, knock-in reporter) PMID:24194600; (TS27, northern) PMID:9705231
- Clec4d: (TS28, northern) PMID:9660840
- Clec4n: (TS28, northern) PMID:10363996; (TS28, RT-PCR) PMID:31202927
- Clec7a: (TS28, RT-PCR) PMID:31202927
- Clgn: (TS28, RT-PCR)
- Clic5: (TS28, western) PMID:17021174; (TS27, western) PMID:17021174; 2 more
- Clic6: (TS20, RT-PCR) PMID:19998061; (TS22, RNA in situ) PMID:12466854; 4 more
- Clip2 (CAP-GLY domain containing linker protein 2): (TS28, northern) PMID:9427243
- Clip3 (CAP-GLY domain containing linker protein 3): (TS26, western) PMID:23482493
- Clk1: (TS28, northern) PMID:9307018
- Clk2: (TS28, northern) PMID:9307018
- Clk3: (TS28, northern) PMID:9307018
- Clk4: (TS28, northern) PMID:9307018
- Cln3: (TS24, RNA in situ) PMID:27453211; (TS26, RNA in situ) PMID:27453211
- Cln5: (TS28, northern) PMID:15207259
- Cln8: (TS28, RT-PCR) PMID:15826318; (TS28, northern) PMID:15826318
- Clns1a: (TS28, northern) PMID:9073507
- Clpb: (TS28, western) PMID:41424860
- Clpp: (TS28, northern) PMID:10754102
- Clpx: (TS28, knock-in reporter) PMID:24194600
- Clspn: (TS28, northern) PMID:17290426; (TS28, knock-in reporter) PMID:24194600
- Clu: (TS24, RNA in situ) PMID:8354695; (TS28, northern) PMID:8354695; 2 more
- Cluh (clustered mitochondria homolog): (TS26, western) PMID:28188211; (TS28, western) PMID:28188211
- Cmas: (TS22, RNA in situ) PMID:14681479
- Cmklr1: (TS24, RNA in situ) PMID:9144535
- Cmklr2: (TS28, RT-PCR) PMID:24589776
- Cmpk1: (TS22, RNA in situ) PMID:14681479
- Cmpk2: (TS28, knock-in reporter) PMID:24194600
- Cmtm8: (TS23, RNA in situ) PMID:21267068
- Cmtr1: (TS28, RT-PCR) PMID:40902840
- Cmtr2: (TS28, knock-in reporter) PMID:24194600
- Cnbp: (TS28, RT-PCR); (TS28, knock-in reporter) PMID:24194600; 1 more
- Cnga2: (TS23, RNA in situ) PMID:21267068
- Cnih1: (TS22, RNA in situ) PMID:14681479
- Cnih2: (TS22, RNA in situ) PMID:14681479; (TS28, RT-PCR) PMID:10022955
- Cnih3 (cornichon family AMPA receptor auxiliary protein 3): (TS22, RNA in situ) PMID:14681479
- Cnn1: (TS28, northern) PMID:8550594; (TS28, RT-PCR) PMID:22157009; 2 more
- Cnnm2: (TS26, western) PMID:28033128
- Cnot1: (TS22, RNA in situ) PMID:14681479; (TS28, western) PMID:21741365
- Cnot10: (TS28, western) PMID:21741365
- Cnot2: (TS28, western) PMID:21741365
- Cnot3: (TS28, western) PMID:30733279; (TS28, western) PMID:21741365
- Cnot6: (TS22, RNA in situ) PMID:14681479; (TS28, western) PMID:21741365
- Cnot6l: (TS28, western) PMID:21741365
- Cnot7: (TS28, western) PMID:21741365
- Cnot8: (TS28, western) PMID:21741365
- Cnot9 (CCR4-NOT transcription complex, subunit 9): (TS28, western) PMID:21741365
- Cnppd1: (TS28, knock-in reporter) PMID:24194600
- Cnr1: (TS28, RT-PCR)
- Cnr2: (TS28, RT-PCR)
- Cntf: (TS22, RNA in situ) PMID:17953485; (TS22, RNA in situ) PMID:14681479
- Cntfr: (TS24, RT-PCR) PMID:15683542
- Coasy (Coenzyme A synthase): (TS22, RNA in situ) PMID:14681479; (TS28, northern) PMID:11980892
- Cobl: (TS17, knock-in reporter) PMID:7586755
- Cog7: (TS28, knock-in reporter) PMID:24194600
- Col11a1: (TS26, RT-PCR) PMID:8563024; (TS26, RT-PCR) PMID:8530046
- Col13a1: (TS23, RNA in situ) PMID:21267068
- Col15a1: (TS28, northern) PMID:9339358; (TS22, immunohistochemistry) PMID:11827796; 1 more
- Col18a1: (TS28, knock-in reporter) PMID:24194600; (TS23, RNA in situ) PMID:21267068; 3 more
- Col19a1: (TS26, RT-PCR) PMID:9202028; (TS28, RT-PCR) PMID:9202028
- Col1a1: (TS28, RT-PCR) PMID:36920550; (TS28, RT-PCR) PMID:18639653; 15 more
- Col1a2: (TS27, western) PMID:14499643; (TS22, western) PMID:14499643; 5 more
- Col23a1: (TS28, RT-PCR) PMID:16728390; (TS28, western) PMID:16728390; 1 more
- Col27a1: (TS22, RNA in situ) PMID:12714037; (TS23, RNA in situ) PMID:21267068; 1 more
- Col2a1: (TS27, RT-PCR) PMID:33707608
- Col3a1: (TS23, immunohistochemistry) PMID:2209468; (TS28, RT-PCR) PMID:36920550; 3 more
- Col4a1: (TS22, RNA in situ) PMID:14681479; (TS20, northern) PMID:7516699; 2 more
- Col4a5: (TS23, RNA in situ) PMID:21267068; (TS28, knock-in reporter) PMID:24194600
- Col5a1: (TS25, northern) PMID:15579311; (TS28, northern) PMID:15579311; 2 more
- Col6a1: (TS28, northern) PMID:8853993; (TS28, northern) PMID:17334655; 11 more
- Col6a2 (collagen, type VI, alpha 2): (TS28, knock-in reporter) PMID:24194600; (TS28, RT-PCR) PMID:12466854; 5 more
- Col6a3 (collagen, type VI, alpha 3): (TS22, RT-PCR) PMID:8806434; (TS25, immunohistochemistry) PMID:24563484; 4 more
- Col6a4 (collagen, type VI, alpha 4): (TS27, northern) PMID:18276594; (TS27, western) PMID:18276594; 3 more
- Col6a5: (TS27, RT-PCR) PMID:18276594; (TS28, RT-PCR) PMID:18276594; 1 more
- Col6a6: (TS27, western) PMID:18276594; (TS28, RT-PCR) PMID:18276594; 2 more
- Commd6: (TS28, northern) PMID:11829485
- Commd7: (TS28, northern) PMID:12801642
- Commd9: (TS28, knock-in reporter) PMID:24194600
- Comt: (TS22, RNA in situ) PMID:14681479; (TS28, knock-in reporter) PMID:24194600; 1 more
- Copg1: (TS22, RNA in situ) PMID:14681479
- Cops2: (TS28, western) PMID:15183309; (TS22, RNA in situ) PMID:14681479; 2 more
- Cops3: (TS28, northern) PMID:12972600
- Cops5: (TS28, western) PMID:15183309; (TS19, RNA in situ) PMID:15183309; 2 more
- Cops7a: (TS28, knock-in reporter) PMID:24194600
- Coq2: (TS28, knock-in reporter) PMID:24194600
- Coq4: (TS28, northern) PMID:12051830
- Coq7: (TS22, RNA in situ) PMID:14681479
- Coq8b: (TS28, knock-in reporter) PMID:24194600
- Coro1a: (TS28, northern) PMID:9778037; (TS28, knock-in reporter) PMID:24194600
- Coro1b: (TS28, northern) PMID:9778037
- Coro1c: (TS28, northern) PMID:9778037
- Coro2a: (TS28, northern) PMID:9778037
- Coro7: (TS28, western) PMID:15327992
- Cox10: (TS22, RNA in situ) PMID:14681479
- Cox15: (TS28, knock-in reporter) PMID:24194600
- Cox17: (TS28, northern) PMID:12370308
- Cox4i1: (TS25, northern) PMID:9559644; (TS28, RT-PCR); 1 more
- Cox4i2: (TS22, RNA in situ) PMID:14681479
- Cox5a: (TS22, RNA in situ) PMID:14681479
- Cox5b: (TS22, RNA in situ) PMID:14681479
- Cox5b-ps: (TS22, RNA in situ) PMID:14681479
- Cox6a1: (TS22, RNA in situ) PMID:14681479
- Cox6b1: (TS22, RNA in situ) PMID:14681479
- Cox6b2: (TS22, RNA in situ) PMID:14681479
- Cox6c: (TS22, RNA in situ) PMID:14681479
- Cox7a1: (TS28, northern) PMID:9615220
- Cox7a2: (TS22, RNA in situ) PMID:14681479; (TS28, northern) PMID:9615220
- Cox7a2l: (TS22, RNA in situ) PMID:14681479
- Cox7b: (TS22, RNA in situ) PMID:14681479
- Cox7b2 (cytochrome c oxidase subunit 7B2): (TS28, RT-PCR) PMID:34326397
- Cox7c: (TS22, RNA in situ) PMID:14681479; (TS28, knock-in reporter) PMID:24194600; 1 more
- Cox8c: (TS28, RT-PCR) PMID:34326397
- Coxfa4: (TS22, RNA in situ) PMID:14681479; (TS23, RNA in situ) PMID:21267068
- Coxfa4l2: (TS28, RT-PCR) PMID:31202927
- Cp: (TS28, RT-PCR); (TS28, knock-in reporter) PMID:24194600
- Cpap (centrosome assembly and centriole elongation protein): (TS23, RNA in situ) PMID:21267068
- Cpd: (TS28, RT-PCR) PMID:41026541; (TS22, RNA in situ) PMID:14681479
- Cpe (carboxypeptidase E): (TS28, northern) PMID:30063439
- Cpeb4: (TS28, western) PMID:27381259
- Cpgi5563: (TS28, RT-PCR) PMID:31354981
- Cphx1: (TS27, RT-PCR) PMID:17567914
- Cpm: (TS28, RT-PCR) PMID:19200403
- Cpne5: (TS28, western) PMID:18614158
- Cpt2: (TS22, RNA in situ) PMID:14681479
- Cpxm1: (TS22, RNA in situ) PMID:14681479; (TS28, northern) PMID:10073577
- Cpz: (TS22, RNA in situ) PMID:14681479; (TS23, immunohistochemistry) PMID:11287206
- Cr1l: (TS28, knock-in reporter) PMID:24194600; (TS28, RT-PCR)
- Crabp2: (TS21, northern) PMID:2166951; (TS26, RT-PCR) PMID:32001436
- Cracd: (TS22, RNA in situ) PMID:31234534; (TS28, RT-PCR) PMID:31234534
- Cracdl: (TS28, RT-PCR) PMID:31234534
- Cracr2a: (TS28, knock-in reporter) PMID:24194600
- Cradd: (TS28, RT-PCR) PMID:9806843; (TS20, knock-in reporter) PMID:15865046; 1 more
- Crat: (TS22, RNA in situ) PMID:14681479
- Crb1: (TS28, RT-PCR) PMID:14684155
- Creb1: (TS24, immunohistochemistry) PMID:21408140; (TS26, immunohistochemistry) PMID:21408140; 1 more
- Creb3l1: (TS28, northern) PMID:10350641; (TS27, northern) PMID:10350641
- Crebzf: (TS22, RNA in situ) PMID:30728831
- Creld2: (TS28, knock-in reporter) PMID:24194600
- Crem: (TS25, RT-PCR) PMID:21408140
- Crh: (TS28, RT-PCR) PMID:21050473; (TS23, RNA in situ) PMID:21050473; 4 more
- Crhbp: (TS25, RT-PCR) PMID:21050473; (TS28, RT-PCR) PMID:21050473; 4 more
- Crhr1: (TS23, RT-PCR) PMID:21050473; (TS24, RT-PCR) PMID:21050473; 3 more
- Crhr2: (TS25, RT-PCR) PMID:21050473; (TS28, RT-PCR) PMID:15514029; 5 more
- Crim1: (TS23, RT-PCR) PMID:17106887
- Crip1: (TS28, RT-PCR)
- Crip2: (TS28, immunohistochemistry) PMID:21601656; (TS28, western) PMID:21601656
- Cript: (TS28, knock-in reporter) PMID:24194600
- Cripto: (TS28, RNase protection) PMID:7916676
- Crispld2: (TS20, RNA in situ) PMID:28705898; (TS28, knock-in reporter) PMID:24194600; 1 more
- Crk (Crk proto-oncogene, adaptor protein): (TS28, western) PMID:7478571; (TS27, western) PMID:7478571; 3 more
- Crkl: (TS24, western) PMID:7478571; (TS27, western) PMID:7478571; 2 more
- Crlf1: (TS26, RT-PCR) PMID:15683542; (TS22, RNA in situ) PMID:30728831; 3 more
- Crls1: (TS22, RNA in situ) PMID:14681479
- Crocc2: (TS26, RT-PCR) PMID:27914912; (TS23, RNA in situ) PMID:21267068
- Crot: (TS28, RT-PCR) PMID:28335007
- Crtap: (TS22, northern) PMID:10429950
- Crtc2: (TS22, RNA in situ) PMID:14681479
- Crx: (TS28, RT-PCR) PMID:15703187
- Cryaa: (TS22, RNA in situ) PMID:12466854; (TS28, RT-PCR) PMID:12466854
- Cryab: (TS28, northern) PMID:8989522
- Crybg1: (TS28, northern) PMID:9716656
- Crym: (TS28, knock-in reporter) PMID:24194600
- Cryzl1: (TS22, RNA in situ) PMID:14681479; (TS28, RT-PCR) PMID:12466854
- Cs: (TS22, RNA in situ) PMID:17626619; (TS22, RNA in situ) PMID:14681479
- Csde1: (TS26, RT-PCR) PMID:27775065
- Cse1l: (TS28, northern) PMID:11564884; (TS23, RNA in situ) PMID:21267068
- Csf1: (TS26, northern) PMID:8691066; (TS27, northern) PMID:8691066; 2 more
- Csf1r: (TS20, immunohistochemistry) PMID:34395414; (TS28, RT-PCR) PMID:20504948
- Csf2: (TS28, RT-PCR) PMID:28546511; (TS25, RT-PCR) PMID:25263125
- Csgalnact1: (TS22, RNA in situ) PMID:14681479
- Csl: (TS22, RNA in situ) PMID:14681479; (TS22, RNA in situ) PMID:17626619
- Csnk1a1: (TS23, RNA in situ) PMID:21267068
- Csnk1d: (TS23, RNA in situ) PMID:21267068
- Csnk2a1: (TS23, RNA in situ) PMID:21267068; (TS28, RT-PCR); 1 more
- Csnk2a2: (TS23, RNA in situ) PMID:21267068; (TS22, RNA in situ) PMID:14681479
- Csnk2b: (TS23, RNA in situ) PMID:21267068
- Cspg4: (TS27, immunohistochemistry) PMID:40118055; (TS26, immunohistochemistry) PMID:40118055; 2 more
- Cspp1: (TS21, RT-PCR) PMID:17431699
- Csrnp1: (TS28, northern) PMID:17726538
- Csrnp2: (TS28, northern) PMID:17726538
- Csrnp3: (TS27, RT-PCR) PMID:18291095; (TS28, RT-PCR) PMID:17433858
- Csrp1: (TS22, RNA in situ) PMID:14681479; (TS28, northern) PMID:9815145; 1 more
- Csrp2: (TS28, northern) PMID:11748300; (TS28, northern) PMID:9815145
- Csrp3: (TS28, northern) PMID:9815145
- Cst3: (TS28, knock-in reporter) PMID:24194600
- Cstb: (TS28, RT-PCR) PMID:12466854; (TS22, RNA in situ) PMID:14681479; 1 more
- Cstf3: (TS28, northern) PMID:10568747
- Ctbp1: (TS27, western) PMID:31240265; (TS26, immunohistochemistry) PMID:31240265; 3 more
- Ctbp2: (TS27, immunohistochemistry) PMID:31240265; (TS27, western) PMID:31240265; 4 more
- Ctcf: (TS28, RT-PCR); (TS26, RT-PCR) PMID:38951485; 2 more
- Ctdp1: (TS28, western) PMID:33408128
- Ctdsp1: (TS28, knock-in reporter) PMID:24194600
- Ctdspl: (TS28, knock-in reporter) PMID:24194600
- Ctf2: (TS22, RNA in situ) PMID:15051883
- Cth: (TS28, western) PMID:15038791; (TS22, RNA in situ) PMID:14681479; 1 more
- Ctla2a: (TS28, northern) PMID:11829493
- Ctla2b: (TS28, northern) PMID:11829493
- Ctnna1: (TS22, RNA in situ) PMID:14681479
- Ctnna2 (catenin alpha 2): (TS22, RNA in situ) PMID:14681479
- Ctnnb1: (TS25, RT-PCR) PMID:18324732; (TS26, western) PMID:39417621; 12 more
- Ctnnbip1: (TS23, RNA in situ) PMID:21267068
- Ctnnd1: (TS28, western) PMID:22194995; (TS26, northern) PMID:1334250; 1 more
- Ctnnd2: (TS22, RNA in situ) PMID:30728831
- Ctps1 (cytidine 5'-triphosphate synthase 1): (TS22, RNA in situ) PMID:14681479
- Ctps2: (TS22, RNA in situ) PMID:14681479
- Cts8: (TS28, northern) PMID:10885754
- Ctsb: (TS28, RNase protection) PMID:10600178
- Ctsc: (TS28, RT-PCR)
- Ctse: (TS23, RNA in situ) PMID:21267068
- Ctsh: (TS22, western) PMID:17500053; (TS28, knock-in reporter) PMID:24194600; 3 more
- Ctsk: (TS28, RT-PCR) PMID:12652657; (TS28, northern) PMID:8814310; 1 more
- Ctsl: (TS28, RNase protection) PMID:10600178
- Ctss: (TS28, immunohistochemistry) PMID:28216153
- Cttn (cortactin): (TS28, knock-in reporter) PMID:24194600
- Ctxnd1: (TS28, RT-PCR) PMID:29716997
- Cul1: (TS28, western) PMID:10531039
- Cul4a: (TS28, knock-in reporter) PMID:24194600; (TS28, western) PMID:28178526
- Cul5: (TS28, knock-in reporter) PMID:24194600
- Cux1 (cut-like homeobox 1): (TS23, western) PMID:1363085; (TS23, immunohistochemistry) PMID:1363085; 5 more
- Cx3cl1: (TS28, RT-PCR) PMID:15748167
- Cxadr: (TS28, RT-PCR) PMID:27226313; (TS28, RT-PCR) PMID:12466854; 1 more
- Cxcl1 (C-X-C motif chemokine ligand 1): (TS26, RT-PCR) PMID:18161062
- Cxcl12 (C-X-C motif chemokine ligand 12): (TS23, RT-PCR) PMID:19462459; (TS28, RT-PCR); 9 more
- Cxcl14: (TS28, RT-PCR) PMID:38338930
- Cxcl15: (TS28, northern) PMID:10714680; (TS28, RT-PCR) PMID:10714680
- Cxcl17: (TS28, knock-in reporter) PMID:24194600
- Cxcl2: (TS21, immunohistochemistry) PMID:11444905
- Cxcr1: (TS28, RT-PCR)
- Cxcr3: (TS28, RT-PCR)
- Cxcr4: (TS28, northern) PMID:16940167
- Cyb561: (TS28, northern) PMID:9778036
- Cyb5b: (TS23, RNA in situ) PMID:21267068
- Cyb5d1: (TS28, knock-in reporter) PMID:24194600
- Cyb5d2: (TS28, knock-in reporter) PMID:24194600; (TS28, RT-PCR) PMID:19968755
- Cyb5r1: (TS22, RNA in situ) PMID:14681479
- Cyb5r3: (TS28, knock-in reporter) PMID:24194600
- Cybb: (TS28, RT-PCR); (TS28, RT-PCR) PMID:31202927
- Cyfip1: (TS22, RNA in situ) PMID:9756361
- Cyld: (TS23, RNA in situ) PMID:21267068
- Cyp11a1: (TS28, RT-PCR) PMID:24580729; (TS27, RT-PCR) PMID:24580729; 2 more
- Cyp11b1: (TS23, RT-PCR) PMID:24580729
- Cyp1a1: (TS28, RT-PCR) PMID:12745259; (TS28, RT-PCR) PMID:15752708
- Cyp1b1: (TS28, RT-PCR) PMID:12745259; (TS28, RT-PCR) PMID:15752708; 1 more
- Cyp20a1: (TS28, RT-PCR) PMID:12745259
- Cyp21a1: (TS23, western) PMID:24580729; (TS28, western) PMID:24580729; 6 more
- Cyp26a1: (TS22, RNA in situ) PMID:14681479; (TS28, RT-PCR) PMID:12745259; 1 more
- Cyp26b1 (cytochrome P450, family 26, subfamily b, polypeptide 1): (TS20, RNA in situ) PMID:32001436; (TS22, RNA in situ) PMID:14681479; 5 more
- Cyp26c1: (TS26, RT-PCR) PMID:32001436
- Cyp2a4 (cytochrome P450, family 2, subfamily a, polypeptide 4): (TS28, RT-PCR) PMID:12745259
- Cyp2a5: (TS22, RNA in situ) PMID:14681479
- Cyp2b10: (TS25, RT-PCR) PMID:22154759; (TS28, RT-PCR) PMID:22154759; 2 more
- Cyp2b19: (TS22, RNA in situ) PMID:14681479
- Cyp2c29: (TS28, RT-PCR) PMID:12745259
- Cyp2d22: (TS28, RT-PCR) PMID:12745259
- Cyp2d26: (TS28, RT-PCR) PMID:12745259
- Cyp2e1: (TS28, RT-PCR) PMID:15752708; (TS28, knock-in reporter) PMID:24194600
- Cyp2f2: (TS28, RT-PCR) PMID:12745259
- Cyp2g1: (TS28, RT-PCR) PMID:12745259
- Cyp2s1: (TS28, RT-PCR) PMID:12745259; (TS28, RT-PCR) PMID:15752708
- Cyp2u1 (cytochrome P450, family 2, subfamily u, polypeptide 1): (TS28, knock-in reporter) PMID:24194600; (TS28, RT-PCR) PMID:15752708
- Cyp39a1: (TS28, RT-PCR) PMID:12745259; (TS22, RNA in situ) PMID:14681479
- Cyp3a11: (TS25, RT-PCR) PMID:22154759; (TS27, RT-PCR) PMID:22154759; 4 more
- Cyp3a13: (TS28, RT-PCR) PMID:12745259
- Cyp3a25: (TS28, RT-PCR) PMID:12745259
- Cyp46a1: (TS28, RT-PCR) PMID:12745259
- Cyp4a12a (cytochrome P450, family 4, subfamily a, polypeptide 12a): (TS22, RNA in situ) PMID:14681479
- Cyp4a12b: (TS22, RNA in situ) PMID:14681479
- Cyp4a14 (cytochrome P450, family 4, subfamily a, polypeptide 14): (TS25, RT-PCR) PMID:22154759; (TS28, RT-PCR) PMID:22154759; 1 more
- Cyp4b1: (TS28, RT-PCR) PMID:15752708; (TS28, RT-PCR) PMID:12745259
- Cyp4f13 (cytochrome P450, family 4, subfamily f, polypeptide 13): (TS28, RT-PCR) PMID:12745259; (TS22, RNA in situ) PMID:14681479
- Cyp51: (TS22, RNA in situ) PMID:14681479; (TS28, RT-PCR) PMID:12745259
- Cyp7b1: (TS28, RT-PCR); (TS28, RT-PCR) PMID:12745259; 1 more
- Cyp8b1: (TS28, RT-PCR) PMID:12745259
- Cyren: (TS28, knock-in reporter) PMID:24194600
- Cys1: (TS23, northern) PMID:11854326; (TS28, northern) PMID:11854326
- Cytl1: (TS28, RT-PCR) PMID:32736681; (TS28, RT-PCR) PMID:17644814
- Cyyr1: (TS28, RT-PCR) PMID:12466854
- D030025E07Rik: (TS28, RT-PCR) PMID:34861058
- D11Pas14: (TS28, RT-PCR) PMID:12383505
- D11Pas17: (TS28, RT-PCR) PMID:12383505
- D11Pas21: (TS28, RT-PCR) PMID:12383505
- D11Pas22: (TS28, RT-PCR) PMID:12383505
- D11Pas23: (TS28, RT-PCR) PMID:12383505
- D11Pas27: (TS28, RT-PCR) PMID:12383505
- D11Pas29: (TS28, RT-PCR) PMID:12383505
- D11Pas30: (TS28, RT-PCR) PMID:12383505
- D11Pas33: (TS28, RT-PCR) PMID:12383505
- D11Pas42: (TS28, RT-PCR) PMID:12383505
- D11Pas48: (TS28, RT-PCR) PMID:12383505
- D11Pas49: (TS28, RT-PCR) PMID:12383505
- D11Pas56: (TS28, RT-PCR) PMID:12383505
- D11Pas57: (TS28, RT-PCR) PMID:12383505
- D11Pas59: (TS28, RT-PCR) PMID:12383505
- D11Pas61: (TS28, RT-PCR) PMID:12383505
- D11Pas70: (TS28, RT-PCR) PMID:12383505
- D11Pas73: (TS28, RT-PCR) PMID:12383505
- D11Pas74: (TS28, RT-PCR) PMID:12383505
- D11Pas75: (TS28, RT-PCR) PMID:12383505
- D11Pas76: (TS28, RT-PCR) PMID:12383505
- D11Pas77: (TS28, RT-PCR) PMID:12383505
- D11Pas78: (TS28, RT-PCR) PMID:12383505
- D16Ertd472e: (TS22, RNA in situ) PMID:14681479; (TS28, RT-PCR) PMID:12466854
- D17H6S56E-5: (TS20, RNA in situ) PMID:32017326
- D1Pas1: (TS28, knock-in reporter) PMID:24194600
- D630008O14Rik: (TS28, RT-PCR) PMID:29716997
- D630024D03Rik: (TS28, RT-PCR) PMID:29716997
- D630029K05Rik: (TS28, RT-PCR) PMID:29716997
- Daam1: (TS28, knock-in reporter) PMID:24194600; (TS28, RT-PCR) PMID:26272686
- Daam2: (TS28, knock-in reporter) PMID:24194600; (TS28, RT-PCR) PMID:26272686; 1 more
- Dab1: (TS22, RNA in situ) PMID:14681479
- Dab2: (TS28, northern) PMID:10340473
- Dach1: (TS28, RNase protection) PMID:10502110
- Dact1: (TS28, northern) PMID:16881060
- Dact2: (TS28, northern) PMID:16881060
- Dact3: (TS28, northern) PMID:16881060
- Dad1: (TS22, RNA in situ) PMID:14681479; (TS28, RT-PCR)
- Dag1: (TS28, RT-PCR); (TS28, western) PMID:11798066; 12 more
- Dancr: (TS28, RT-PCR) PMID:24939938; (TS20, RT-PCR) PMID:24939938
- Dap3 (death associated protein 3): (TS25, RNA in situ) PMID:11017876
- Dapk1 (death associated protein kinase 1): (TS28, northern) PMID:11485996; (TS28, knock-in reporter) PMID:24194600; 1 more
- Dars1: (TS22, RNA in situ) PMID:14681479
- Dars2: (TS22, RNA in situ) PMID:14681479
- Dazap1: (TS28, western) PMID:11604102; (TS22, RNA in situ) PMID:14681479; 1 more
- Dazap2: (TS28, northern) PMID:14530442
- Dbn1: (TS28, knock-in reporter) PMID:24194600
- Dbnl: (TS28, western) PMID:10637315; (TS28, northern) PMID:10637315
- Dbr1: (TS23, RNA in situ) PMID:21267068; (TS28, knock-in reporter) PMID:24194600
- Dbt: (TS22, RNA in situ) PMID:14681479
- Dcaf10: (TS28, knock-in reporter) PMID:24194600
- Dcaf8: (TS28, western) PMID:28178526
- Dcc: (TS25, RT-PCR) PMID:12799072; (TS23, RT-PCR) PMID:12799072; 7 more
- Dcdc2a: (TS22, RNA in situ) PMID:16869982
- Dchs1: (TS28, RT-PCR) PMID:16059920
- Dck: (TS22, RNA in situ) PMID:14681479
- Dclk1 (doublecortin-like kinase 1): (TS22, RNA in situ) PMID:16869982
- Dclk2: (TS22, RNA in situ) PMID:14681479
- Dcn: (TS17, RT-PCR) PMID:19998061; (TS24, RNA in situ) PMID:7961765; 6 more
- Dcp1a: (TS28, western) PMID:33813271
- Dcp2: (TS28, western) PMID:21070968
- Dcps: (TS28, knock-in reporter) PMID:24194600
- Dctd: (TS23, RNA in situ) PMID:21267068; (TS22, RNA in situ) PMID:14681479
- Dctn2: (TS28, knock-in reporter) PMID:24194600; (TS20, knock-in reporter) PMID:24194600
- Dcun1d1 (defective in cullin neddylation 1 domain containing 1): (TS28, northern) PMID:10777668
- Dcx: (TS22, RNA in situ) PMID:16869982
- Dcxr: (TS28, knock-in reporter) PMID:24194600
- Ddah2: (TS22, RNA in situ) PMID:14681479
- Ddb1: (TS28, western) PMID:28178526
- Ddc (dopa decarboxylase): (TS22, RNA in situ) PMID:14681479
- Ddit3: (TS28, knock-in reporter) PMID:24194600
- Ddo: (TS22, RNA in situ) PMID:14681479
- Ddost: (TS22, RNA in situ) PMID:14681479
- Ddr1: (TS28, RNase protection) PMID:8622863
- Ddrgk1: (TS28, knock-in reporter) PMID:24194600
- Ddt: (TS28, knock-in reporter) PMID:24194600
- Ddx20: (TS28, northern) PMID:10767334
- Ddx3x: (TS27, RT-PCR) PMID:12023983; (TS23, RNA in situ) PMID:8948440; 4 more
- Ddx3y: (TS28, RT-PCR) PMID:16728723; (TS27, RT-PCR) PMID:12023983
- Ddx5: (TS22, RNA in situ) PMID:14681479
- Def6: (TS28, northern) PMID:10460589
- Def8 (differentially expressed in FDCP 8): (TS28, northern) PMID:10460589
- Degs1: (TS22, RNA in situ) PMID:14681479
- Dennd2d: (TS28, knock-in reporter) PMID:24194600
- Deptor: (TS26, western) PMID:34793600
- Derl3: (TS28, northern) PMID:11422294
- Des: (TS22, western) PMID:9636077; (TS21, western) PMID:9636077; 2 more
- Desi2: (TS26, immunohistochemistry) PMID:23567336; (TS28, western) PMID:23567336
- Deup1: (TS28, knock-in reporter) PMID:24194600
- Dgat2: (TS22, RNA in situ) PMID:14681479
- Dgcr2: (TS28, RT-PCR) PMID:14614146; (TS28, RT-PCR)
- Dgcr6: (TS28, RT-PCR) PMID:14614146; (TS28, northern) PMID:9605865
- Dgcr8: (TS28, northern) PMID:12705904; (TS28, RT-PCR) PMID:14614146
- Dgkd (diacylglycerol kinase, delta): (TS28, RT-PCR) PMID:17021016
- Dgkg: (TS22, RNA in situ) PMID:14681479
- Dgkk: (TS23, RNA in situ) PMID:21267068
- Dgkq: (TS24, immunohistochemistry) PMID:24079595; (TS20, immunohistochemistry) PMID:24079595; 1 more
- Dgkz: (TS22, RNA in situ) PMID:14681479
- Dglucy: (TS28, RT-PCR) PMID:28266638; (TS28, western) PMID:28266638
- Dhcr24: (TS22, RNA in situ) PMID:14681479; (TS23, RNA in situ) PMID:21267068
- Dhdh: (TS22, RNA in situ) PMID:14681479
- Dhfr: (TS22, RNA in situ) PMID:14681479; (TS21, RNase protection) PMID:1989904
- Dhh: (TS28, RT-PCR)
- Dhodh: (TS22, RNA in situ) PMID:14681479
- Dhrs3: (TS26, RT-PCR) PMID:32001436
- Dhx15: (TS28, RT-PCR) PMID:34654883
- Dhx29: (TS28, knock-in reporter) PMID:24194600
- Dhx30: (TS28, knock-in reporter) PMID:24194600
- Diaph1: (TS28, RT-PCR) PMID:26272686
- Dicer1: (TS28, northern) PMID:11889553; (TS28, northern) PMID:15613470; 3 more
- Dido1: (TS28, northern) PMID:10393935
- Dio3: (TS20, RT-PCR) PMID:39382697; (TS26, RT-PCR) PMID:17959172; 2 more
- Dio3os: (TS27, RT-PCR) PMID:16309881; (TS28, RT-PCR) PMID:16309881
- Dip2a: (TS28, RT-PCR) PMID:12466854; (TS28, RT-PCR) PMID:20861081; 3 more
- Dip2b (disco interacting protein 2 homolog B): (TS28, western) PMID:32153366
- Disc1: (TS28, western) PMID:27287808
- Dixdc1: (TS28, RT-PCR) PMID:15857680; (TS28, northern) PMID:15857680; 2 more
- Dkc1: (TS28, northern) PMID:10903840
- Dkk1: (TS22, RNA in situ) PMID:14681479; (TS23, RNA in situ) PMID:21267068; 1 more
- Dkk2: (TS28, RT-PCR) PMID:10495270
- Dkk3: (TS28, RT-PCR) PMID:10495270; (TS20, RNA in situ) PMID:10495270
- Dkk4: (TS22, RNA in situ) PMID:14681479; (TS23, RNA in situ) PMID:21267068
- Dlat: (TS22, RNA in situ) PMID:14681479
- Dlc1 (deleted in liver cancer 1): (TS28, RT-PCR) PMID:20199662; (TS28, northern) PMID:20199662; 1 more
- Dld: (TS22, RNA in situ) PMID:17626619; (TS22, RNA in situ) PMID:14681479
- Dlg1: (TS27, western) PMID:11238884; (TS26, western) PMID:23349879; 2 more
- Dlg5: (TS21, western) PMID:23466739; (TS23, western) PMID:23466739; 2 more
- Dlk1: (TS27, RT-PCR) PMID:19264764; (TS28, northern) PMID:19194500; 6 more
- Dlk2: (TS24, RNA in situ) PMID:30888503; (TS26, RT-PCR) PMID:31291246
- Dll1: (TS28, northern) PMID:9315665; (TS22, RNA in situ) PMID:14681479; 4 more
- Dll4: (TS28, RT-PCR) PMID:10837024; (TS28, northern) PMID:10837024
- Dlst: (TS22, RNA in situ) PMID:17626619; (TS22, RNA in situ) PMID:14681479
- Dlx1: (TS22, RNA in situ) PMID:14681479
- Dlx2: (TS22, RNA in situ) PMID:14681479
- Dlx3: (TS22, RNA in situ) PMID:14681479
- Dlx5: (TS22, RNA in situ) PMID:14681479
- Dlx6: (TS22, RNA in situ) PMID:14681479
- Dmac2l: (TS28, knock-in reporter) PMID:24194600
- Dmap1: (TS28, knock-in reporter) PMID:24194600
- Dmd: (TS22, knock-in reporter) PMID:9626497; (TS23, RNA in situ) PMID:7987307; 2 more
- Dmpk: (TS28, RT-PCR) PMID:9158137
- Dmrt2: (TS22, RT-PCR) PMID:12609607; (TS27, RT-PCR) PMID:33707608
- Dmrt3: (TS22, RT-PCR) PMID:12609607
- Dmrta1: (TS22, RT-PCR) PMID:12609607
- Dmrta2: (TS22, RNA in situ) PMID:14681479; (TS22, RT-PCR) PMID:12609607
- Dmrtc1a: (TS21, RT-PCR) PMID:16488114
- Dmwd: (TS28, northern) PMID:7633444
- Dnaaf1: (TS28, RT-PCR) PMID:31107948; (TS26, RT-PCR) PMID:27914912
- Dnaaf2: (TS28, knock-in reporter) PMID:24194600; (TS28, RT-PCR) PMID:31107948
- Dnaaf3: (TS28, RT-PCR) PMID:31107948
- Dnaaf4: (TS28, knock-in reporter) PMID:24194600; (TS28, RT-PCR) PMID:31107948
- Dnaaf5: (TS28, RT-PCR) PMID:31107948
- Dnaaf6: (TS28, RT-PCR) PMID:24421334
- Dnah11: (TS25, RT-PCR) PMID:32317081; (TS22, RT-PCR) PMID:32317081
- Dnah9: (TS22, RT-PCR) PMID:32317081; (TS25, RT-PCR) PMID:32317081
- Dnaja1: (TS28, knock-in reporter) PMID:24194600
- Dnaja4: (TS28, knock-in reporter) PMID:24194600
- Dnajb12: (TS28, knock-in reporter) PMID:24194600
- Dnajb3 (DnaJ heat shock protein family (Hsp40) member B3): (TS28, knock-in reporter) PMID:24194600
- Dnajb5: (TS23, RNA in situ) PMID:21267068
- Dnajb9: (TS22, RNA in situ) PMID:14681479
- Dnajc12: (TS22, RNA in situ) PMID:30728831
- Dnajc14: (TS28, knock-in reporter) PMID:24194600
- Dnajc16: (TS22, RNA in situ) PMID:14681479; (TS28, knock-in reporter) PMID:24194600
- Dnajc2: (TS28, RT-PCR)
- Dnajc24 (DnaJ heat shock protein family (Hsp40) member C24): (TS28, northern) PMID:11595173
- Dnajc28: (TS28, knock-in reporter) PMID:24194600
- Dnajc3: (TS28, RT-PCR)
- Dnajc30: (TS28, knock-in reporter) PMID:24194600
- Dnajc7: (TS28, knock-in reporter) PMID:24194600
- Dnajc9: (TS28, knock-in reporter) PMID:24194600
- Dnm2: (TS22, RNA in situ) PMID:23092955; (TS24, RNA in situ) PMID:23092955; 1 more
- Dnm3: (TS25, RT-PCR) PMID:15885504; (TS28, RT-PCR) PMID:15885504
- Dnm3os: (TS25, RT-PCR) PMID:15885504; (TS28, RT-PCR) PMID:15885504; 2 more
- Dnmt1: (TS22, RNA in situ) PMID:14681479; (TS28, RNA in situ) PMID:9794235
- Dnmt3a: (TS28, RT-PCR) PMID:12406579; (TS28, RT-PCR) PMID:15739230; 1 more
- Dnmt3b: (TS28, northern) PMID:9662389; (TS28, northern) PMID:12801642; 3 more
- Dnmt3l: (TS22, RNA in situ) PMID:14681479; (TS28, RT-PCR) PMID:11306809; 2 more
- Dnttip1: (TS28, knock-in reporter) PMID:24194600
- Dock1 (dedicator of cytokinesis 1): (TS28, northern) PMID:18820033
- Dock5: (TS28, northern) PMID:18820033
- Dock6: (TS28, RT-PCR) PMID:21820096
- Dok2 (docking protein 2): (TS28, western) PMID:10428862
- Dok5: (TS28, RT-PCR) PMID:19800350
- Dolpp1: (TS22, RNA in situ) PMID:14681479
- Donson: (TS28, RT-PCR) PMID:12466854; (TS22, RNA in situ) PMID:28630177; 1 more
- Dop1b (DOP1 leucine zipper like protein B): (TS28, RT-PCR) PMID:12466854; (TS22, RNA in situ) PMID:12466854
- Dpep1 (dipeptidase 1): (TS28, RT-PCR) PMID:15537664
- Dpf2: (TS22, RNA in situ) PMID:14681479
- Dph1: (TS22, RT-PCR) PMID:11527402; (TS28, northern) PMID:11527402; 1 more
- Dpm1 (dolichyl-phosphate mannosyltransferase subunit 1, catalytic): (TS22, RNA in situ) PMID:14681479
- Dpm2: (TS28, knock-in reporter) PMID:24194600
- Dpm3: (TS28, knock-in reporter) PMID:24194600
- Dpp8: (TS25, RNA in situ) PMID:19581630
- Dpp9 (dipeptidylpeptidase 9): (TS28, knock-in reporter) PMID:24194600
- Dppa3: (TS28, northern) PMID:11900980
- Dppa5a: (TS28, northern) PMID:12787504
- Dpy19l1: (TS22, RNA in situ) PMID:27959946
- Dpy19l4: (TS28, northern) PMID:11297529
